# attachment of mitotic spindle microtubules to kinetochore (GO:0051315)

Organism: Homo sapiens
Source: miEAA, GO Annotations indirect mature

microRNAs (202):
hsa-miR-548av-5p, hsa-miR-6809-5p, hsa-miR-423-3p, hsa-miR-181c-5p, hsa-miR-583, hsa-miR-4695-5p, hsa-miR-1251-5p, hsa-miR-4768-3p, hsa-miR-4731-5p, hsa-miR-34b-3p, hsa-miR-4739, hsa-miR-16-5p, hsa-miR-5680, hsa-miR-4487, hsa-miR-6075, hsa-miR-1271-3p, hsa-miR-122-5p, hsa-miR-10b-5p, hsa-miR-181b-5p, hsa-miR-3154, hsa-miR-1976, hsa-miR-181a-5p, hsa-miR-4684-5p, hsa-miR-548au-5p, hsa-miR-92a-3p,
hsa-miR-3613-3p, hsa-miR-548ay-5p, hsa-miR-3714, hsa-miR-6780b-5p, hsa-miR-520h, hsa-miR-6513-5p, hsa-miR-7849-3p, hsa-miR-4533, hsa-miR-500a-5p, hsa-miR-548l, hsa-miR-30c-1-3p, hsa-miR-4722-3p, hsa-miR-3913-5p, hsa-miR-186-5p, hsa-miR-2681-3p, hsa-miR-4700-5p, hsa-miR-559, hsa-miR-4276, hsa-miR-2110, hsa-miR-23a-5p, hsa-miR-30b-3p, hsa-miR-1228-3p, hsa-miR-4786-5p, hsa-miR-10a-5p, hsa-miR-4524a-3p,
hsa-miR-192-5p, hsa-miR-4725-3p, hsa-miR-196b-5p, hsa-miR-3975, hsa-miR-325, hsa-miR-4493, hsa-miR-548ar-5p, hsa-miR-3162-5p, hsa-miR-6742-3p, hsa-miR-3919, hsa-miR-7155-3p, hsa-miR-17-5p, hsa-miR-6847-5p, hsa-miR-3664-3p, hsa-miR-210-3p, hsa-miR-181d-5p, hsa-miR-32-5p, hsa-miR-6836-3p, hsa-miR-6727-3p, hsa-miR-7977, hsa-miR-101-3p, hsa-miR-548i, hsa-miR-3675-3p, hsa-miR-186-3p, hsa-miR-3689b-3p,
hsa-miR-3689c, hsa-miR-8054, hsa-miR-142-5p, hsa-miR-6747-3p, hsa-miR-4484, hsa-miR-1273h-5p, hsa-miR-1321, hsa-miR-6893-5p, hsa-miR-548w, hsa-miR-765, hsa-miR-1303, hsa-miR-548ae-5p, hsa-miR-1253, hsa-miR-4662a-5p, hsa-miR-548h-5p, hsa-miR-548ad-5p, hsa-miR-6779-5p, hsa-miR-6791-3p, hsa-miR-377-3p, hsa-miR-6892-5p, hsa-miR-506-3p, hsa-miR-520g-3p, hsa-miR-378a-3p, hsa-miR-550b-2-5p, hsa-miR-20a-5p,
hsa-miR-4475, hsa-miR-96-3p, hsa-miR-30c-2-3p, hsa-miR-942-3p, hsa-miR-23b-5p, hsa-miR-6778-3p, hsa-miR-7113-5p, hsa-miR-6739-5p, hsa-miR-5197-3p, hsa-miR-4668-5p, hsa-miR-34a-5p, hsa-miR-548ak, hsa-miR-4279, hsa-miR-548ab, hsa-miR-148a-3p, hsa-miR-548as-3p, hsa-miR-4284, hsa-miR-6852-5p, hsa-miR-548d-5p, hsa-miR-4667-5p, hsa-miR-7-5p, hsa-miR-6876-5p, hsa-miR-548as-5p, hsa-miR-939-5p, hsa-miR-550a-3-5p,
hsa-miR-4468, hsa-miR-887-5p, hsa-miR-6771-3p, hsa-miR-1-3p, hsa-miR-548aq-5p, hsa-miR-215-5p, hsa-miR-6788-5p, hsa-miR-221-3p, hsa-miR-517-5p, hsa-miR-545-5p, hsa-miR-3646, hsa-miR-4422, hsa-miR-6081, hsa-miR-3121-5p, hsa-miR-1343-3p, hsa-miR-152-3p, hsa-miR-548j-5p, hsa-miR-766-5p, hsa-miR-148b-3p, hsa-miR-6858-3p, hsa-miR-8067, hsa-miR-769-5p, hsa-miR-494-3p, hsa-miR-548c-5p, hsa-miR-3136-3p,
hsa-miR-6808-5p, hsa-miR-6089, hsa-miR-615-3p, hsa-miR-6508-5p, hsa-miR-4262, hsa-miR-450a-1-3p, hsa-miR-548o-5p, hsa-miR-510-5p, hsa-miR-24-3p, hsa-miR-98-5p, hsa-miR-4645-3p, hsa-miR-1266-5p, hsa-miR-1343-5p, hsa-miR-4476, hsa-miR-548bb-5p, hsa-miR-4330, hsa-miR-6733-5p, hsa-miR-193b-3p, hsa-miR-124-3p, hsa-miR-6783-3p, hsa-miR-548b-5p, hsa-miR-548e-5p, hsa-miR-3122, hsa-miR-4271, hsa-miR-6829-3p,
hsa-miR-548a-5p, hsa-miR-3689a-3p, hsa-miR-4518, hsa-miR-8089, hsa-miR-4470, hsa-miR-548am-5p, hsa-miR-3910, hsa-miR-4722-5p, hsa-miR-501-5p, hsa-miR-6849-3p, hsa-miR-3926, hsa-miR-548k, hsa-miR-6780a-5p, hsa-miR-149-5p, hsa-miR-93-3p, hsa-miR-548y, hsa-miR-550a-5p, hsa-miR-660-3p, hsa-miR-6760-5p, hsa-miR-940, hsa-miR-4753-5p, hsa-miR-939-3p, hsa-miR-3153, hsa-miR-323a-3p, hsa-miR-4756-5p,
hsa-miR-877-5p, hsa-miR-548ap-5p
